Gene set: GOBP_MRNA_5_SPLICE_SITE_RECOGNITION
Species: Homo sapiens
Database: MSigDB 2026.2.Hs, GO biological process
Description: mRNA 5'-splice site recognition
Exact source: GO:0000395

Members (8):
PRPF39, PSIP1, SFSWAP, SNRPC, SRSF1, SRSF12, TAF12-DT, WEE2-AS1
